Set: Primary mediastinal large B-cell lymphoma ORPHA:98838
Species: Homo sapiens
Database: Enrichr library Orphanet Augmented 2021
Set type: genes associated with a disease
Resource: http://www.orphadata.org/

Genes (102):
ACAP2, AFF4, AHCTF1, AP1G1, ARFGEF1, ASXL2, ATG2B, BCL6, BLTP1, BTAF1, CDK13, CEP192, CNOT1, CUL4B, DDX3X, DDX42, DDX6, DIP2B, DYRK1A, ELK4, EPC2, ERBIN, FAM91A1, FBXO11, FOXJ3,
HECTD1, HIPK1, ICE1, IPO8, IQGAP1, ITCH, KDM1B, KPNA4, MARCHF7, MED13, MED13L, MKLN1, MON2, MSL1, MYSM1, NR2C2, NUFIP2, NUP153, NUP98, OGT, OTUD4, PAPOLA, PCF11, PDCD6IP, PDS5A,
PICALM, PIKFYVE, PKN2, PPP4R2, PPP4R3B, PPP6R3, PSME4, PTAR1, PUM2, RALGAPB, RANBP2, RBAK, RICTOR, RLIM, RNF169, SCAF8, SENP6, SETX, SMCHD1, SMG1, SNX13, SP1, SP3, SPG11, STRN,
STT3B, TAF1, TAOK1, TASOR, TASOR2, TMEM131, TNKS2, TRAPPC8, TRIP12, UBR2, UBR5, UHMK1, USP24, USP32, USP34, USP9X, VPS54, WAC, WASHC4, WDR26, WNK1, XPO1, ZC3H11A, ZDHHC17, ZDHHC20,
ZFYVE16, ZKSCAN8
